Organism: Homo sapiens
Source: Harmonizome dataset GO Biological Process Annotations
Set type: biological process
Association: gene-biological process associations from curated gene annotations
Measurement: association by literature curation

Genes (18):
NPPC GUCA2B RCVRN MTNR1A OSTN APOE RUNDC3A GUCA1B NOS3 ADORA2B GUCA1C GUCY1A2 GUCA2A GUCA1A NOS1 NOS2 GUCY1A1 NPR1

Set: positive regulation of cgmp biosynthetic process
Any process that activates or increases the frequency, rate or extent of the chemical reactions and pathways resulting in the formation of cGMP. (Gene Ontology, GO_0030828)
Link: http://amigo.geneontology.org/amigo/term/GO:0030828
